future brain roof plate
Mus musculus, Alliance of Genome Resources curated wild-type expression

Identifier: EMAPA:35361
Parent terms: part of future brain
Child terms with annotated genes: future midbrain roof plate (22); future forebrain roof plate (2); future hindbrain roof plate (23)
Aspect: anatomical structure

Genes expressed here (2):
- Slit3 (slit guidance ligand 3): (TS15, RNA in situ) PMID:10349621
- Notch2 (notch 2): (TS15, knock-in reporter) PMID:10393120; (TS15, knock-in reporter) PMID:12242712

Further genes annotated to more specific terms (42):
- Epha5 (Eph receptor A5)
- Wnt1 (WNT family member 1)
- Mtcl1 (microtubule crosslinking factor 1)
- Slit2 (slit guidance ligand 2)
- Efhc1 (EF-hand domain (C-terminal) containing 1)
- Pdgfra (platelet derived growth factor receptor, alpha polypeptide)
- Nodal (nodal growth differentiation factor)
- Mir449a (microRNA 449a)
- Wnt7b (WNT family member 7B)
- Timeless (timeless circadian clock 1)
- Fstl1 (follistatin-like 1)
- Zic2 (zinc finger protein of the cerebellum 2)
- Necab2 (N-terminal EF-hand calcium binding protein 2)
- Ezr (ezrin)
- Msx2 (msh homeobox 2)
- Fgfr2 (fibroblast growth factor receptor 2)
- Msx3 (msh homeobox 3)
- Foxn4 (forkhead box N4)
- Dbx1 (developing brain homeobox 1)
- Wnt2b (wingless-type MMTV integration siteWNT)
- Dab2 (disabled 2, mitogen-responsive phosphoprotein)
- Bmp7 (bone morphogenetic protein 7)
- Crabp1 (cellular retinoic acid binding protein I)
- Cd44 (CD44 antigen)
- Dmd (dystrophin, muscular dystrophy)
- Fgf15 (fibroblast growth factor 15)
- Rspo1 (R-spondin 1)
- Robo3 (roundabout guidance receptor 3)
- Hcn4 (hyperpolarization-activated, cyclic nucleotide-gated K+ 4)
- Pcp4l1 (Purkinje cell protein 4-like 1)
- Hsf2 (heat shock factor 2)
- Arhgef10 (Rho guanine nucleotide exchange factor 10)
- Mafb (MAF bZIP transcription factor B)
- Tgif1 (TGFB-induced factor homeobox 1)
- Lmx1a (LIM homeobox transcription factor 1 alpha)
- Fgf8 (fibroblast growth factor 8)
- Fam181b (family with sequence similarity 181, member B)
- Nog (noggin)
- Grem1 (gremlin 1, DAN family BMP antagonist)
- Alcam (activated leukocyte cell adhesion molecule)
- Fgfr3 (fibroblast growth factor receptor 3)
- Rhbdl3 (rhomboid like 3)
